Organism: Homo sapiens
Source: Harmonizome dataset Pathway Commons Protein-Protein Interactions
Set type: interacting protein
Association: protein-protein associations from low-throughput or high-throughput protein-protein interaction data
Measurement: association by data aggregation

Genes (1177):
COX4I1, GADD45GIP1, IDH3G, AKAP8, ALDH3A2, CNOT9, KRT31, HSP90AB1, NSUN4, ARL1, SET, NDUFA9, PSMD3, DNAJC10, HNRNPA0, RBM15B, SARNP, EPB41L2, UCK2, CHMP2A, ACTL6A, RCC2, HMGB1, NSDHL, SNAP23,
MRPL21, ATP5MG, TRIM28, QARS, CTNND1, SARS1, FLNC, KRT10, DDX52, RPA1, ARPC3, YME1L1, CPSF7, MRPL22, GMDS, SQSTM1, SLC25A11, PRKCI, H1-5, KRAS, CEPT1, STOM, EIF5A, NONO, MRM3,
PABPC1, KLHL12, KRT5, SLC25A10, LCP1, ATG3, RPL13, THNSL1, HSP90AA1, RANBP2, MTRES1, ALB, NSMAF, RPN2, XRCC6, SFXN1, PRDX4, XRN1, SRP54, PELO, NDUFS8, DENND3, MRPL16, SCRIB, STX4,
RPS2, PUS1, ADAP1, CYP2C8, HACL2, RAN, PSMD4, MRPL3, MRPL51, ACOT13, RFC5, ANP32B, RAE1, MRPS25, MOV10, SGPL1, ZYX, RPS16, PPP6C, DNAJA3, SMC4, ENO1, SLC25A1, MATR3, KRT1,
ATP1A1, HSPA5, CYTH3, HSPA9, CHMP4B, CAPZA1, VDAC1, ZCCHC8, EPRS1, EIF3E, RPS10, STXBP3, SQOR, GMPS, ST13, H2BC13, PSMB3, MRPL12, GTF3C1, FASTKD2, ATP2A2, EEF1A2, SLC16A1, PTBP1, ERAP1,
UBE2M, PMPCA, PTCD3, MRPS27, PSMA3, MRPL32, BAG6, NGRN, GLRX3, LONP1, ACP1, NCOA5, RPL4, ACSL3, MDN1, PDCD6IP, TKT, CLIC5, NUP210, PRPF39, EPCAM, SMARCA5, EIF3K, DHX30, UQCRC2,
MRPL1, SUPV3L1, PPID, TUBB2A, ALDH2, TRIM21, RCC1, DHX9, MCM2, DAB2, MYO9A, RALA, SUB1, CUL9, ARF3, PTPN9, HSPH1, RPL28, EXOSC2, GPI, DNM2, HSPD1, PRDX1, SF3B1, PAFAH1B2,
NECAP2, VTA1, TCP1, PFN1, MRPL11, RBBP6, PI4KA, ATG4A, ARCN1, STARD10, FN1, CKB, PRKCB, KPNA2, FBL, IGF2BP2, CPSF6, PRORP, GRB2, VAPA, RRAS, PSMA5, KRT75, EP400, ZC3H15,
HSPA1B, MRPL58, MYL6, H2BC11, CYFIP1, SRSF1, CCT2, SSR4, PDLIM5, MARS1, IDI1, CAD, NAPA, HNRNPU, PPT1, RPL12, PTGES3, CACYBP, MAPRE1, MMUT, IDH3A, AIFM1, EEF1D, FASTKD1, NDUFA13,
MRPL20, ACTB, SLC3A2, LRBA, ECPAS, PDCD6, TUBGCP2, HSP90AB2P, PLOD1, HARS2, SUCLA2, HSPA8, YWHAB, HERC2, TRIM41, RPL35, DHX8, AP2B1, GCN1, AHNAK, MRPL54, AP2A2, AKAP8L, ACTBL2, ITGB1,
SDHA, IQGAP2, RPS26, SAFB2, VCL, PRPS2, NME4, SLIT2, AP1B1, PRKAR2A, TIMM50, ILF3, AIP, GTF3C4, RPL5, FLG, HNRNPK, EIF4A1, PRPF38B, UBC, SERBP1, PRPF4, TOP2A, PCBP1, POFUT2,
MAP1LC3A, PUSL1, MX1, ACTA2, ALDH1L2, TPM3, RHEB, MALSU1, RPL8, RAB35, UBE2L3, TSPAN8, MSN, HNRNPR, MCM6, MRPL40, MRPS34, TRMT10C, NDUFA5, MRPL48, SNU13, SEPTIN7, RTRAF, SF3A3, DPM1,
MRPS21, PTGES2, MRPS17, MRPL13, RBBP4, LGALS3BP, NEK9, SPTBN1, CAPZB, RPL10A, KRT24, MRPL19, PPP2CA, TMLHE, HNRNPL, SLC25A24, NDUFAF3, KHSRP, YBX3, LETM1, FOXK1, HK1, FLAD1, TIAL1, SLC25A5,
SLC25A4, HDAC1, PSMG2, MARCKSL1, PSMB1, BAG4, EIF4H, HNRNPD, ISCA1, DSTN, PNPT1, ACLY, NUP155, EEF1B2, RAB5C, TUBA1C, HNRNPH3, TECR, BZW1, DIMT1, XPO7, PCCB, YWHAG, CSNK2A2, SEPTIN9,
SEPTIN11, RPL7, SLIRP, AMPD1, MRPS31, HELLS, SUCLG1, NUDT1, SRSF3, TGM3, SNRPC, FARSB, MRPS22, STOML2, HNRNPF, EWSR1, RPL24, MRPL41, TAGLN2, PKM, ACACA, MPP1, MRRF, ALDH18A1, VPS51,
ILF2, AFDN, IQCB1, NSF, FH, PLEC, PSMB5, KRT2, SRPX, TRMT1L, GNAI3, DDX20, H2AZ2, EIF5B, FANCI, CYTH1, ANXA1, TPD52L2, LGALS3, PRPF6, RPL36, SRP9, PA2G4, MYO9B, SEPTIN2,
EIF3F, POLD1, MRPS18A, ITGAV, EEF1G, SNAPIN, PLS1, GAR1, RALY, KHDRBS1, TARS2, P4HA1, TMEM109, GDI2, BROX, FASN, YARS2, SLC25A6, PPP1CA, SNRPB, GLUD1, AP2A1, TOP1, MRPL10, RPTN,
PFKP, EIF2S3, PRDX5, ZNF638, UBR2, MRPL2, KRT16, ARHGAP1, SF1, MACF1, PELP1, NUP153, SMARCC1, GANAB, RPS23, MRTO4, HSPA1L, FERMT3, TATDN1, MRPL18, PSMA4, CPT2, SRI, NTPCR, NCBP1,
MCM7, SEC23B, CDH1, HNRNPM, CIZ1, TIMM21, RPL31, TAF15, DSP, RBM39, TARS1, NAT10, MRPL46, SNRPA, GABARAPL2, SMCHD1, HMGB2, CLIC2, MYO5C, KARS1, ARF6, PEF1, RPP30, LBR, MRPS18B,
CKAP5, DRG1, SRPK1, ANAPC1, POLR2A, U2AF2, EPB41, EPN1, PGAM1, MRPS24, ESYT2, MAX, SRSF4, GTPBP10, RAB11B, AIMP2, PDCD5, RAC2, MRPS7, DDX28, AKT1, LRRC59, SFPQ, CAND1, RPS7,
H2BC21, PHGDH, DNAJA1, MAT2A, TUBA4A, TWNK, FLNB, FOXK2, XRN2, CHTF18, RPS4X, MRPS16, RRP1, ZNF207, PSMA6, MMAB, SAR1A, CLIC1, RAF1, MRPS11, LUC7L2, DGAT2L7P, VPS35, FBXO6, CORO1B,
GTF3C3, SEC24B, RPUSD4, F8, GRWD1, XPOT, PRKDC, MRPS26, TTN, FAR2, DLAT, ECI1, SRP72, STK3, PLLP, HNRNPCL1, PSMG1, ELP1, MAP1B, PDS5A, PHB2, IPO5, PRMT5, NDUFA8, ACADVL,
DIAPH1, SEC24C, RPS13, EFTUD2, PSMA7, SRSF2, TLN1, CORO1C, HIGD1A, RNH1, AFG3L2, DYNC1LI2, CSTA, RPL27A, UBE3C, SNRPD1, RNGTT, MRPS14, YWHAZ, VARS2, ITGA4, HDHD5, THOC6, PLOD3, SNRPD3,
MRPS2, NUP133, TK1, XPNPEP3, PDK3, KANK2, G3BP1, IMPDH2, NPM1, RBM3, IPO13, EHD1, EEF1A1, NACA, NUDT21, PSMB4, CSTB, GLDC, POLDIP2, AASS, ZNF326, SCCPDH, BAG2, CLPX, CHCHD1,
MOGS, IARS1, SLC25A12, MRPL4, RBM12, TMOD3, PHB1, TMEM33, PPIA, HASPIN, DYNC1H1, FLG2, HNRNPA1, UBA52, DNAJB6, DAZAP1, MTHFD1, H2AC1, CCT8, MRPS28, RPS3, KRT18, UQCRC1, ZNF281, PSMC1,
MRPS5, NUP205, GABARAP, FSCN1, PCNA, LRPPRC, CHTOP, MTAP, QKI, RAC1, PSME4, TARDBP, NOP58, RUVBL1, ACAD9, ERH, TXN, KRT13, EMG1, ERAL1, DNAJC7, PGK1, ATG7, MRPL27, PSMD13,
FABP2, RAP2B, RAB7A, ARHGAP8, NAPG, EIF3I, HNRNPH1, MRPS35, SRSF9, DHX15, MRPL14, PRDX2, NDUFA2, PDHB, MSH6, ABCF1, STIP1, ATG4B, NUCLEOLIN, RPL22, YWHAH, AP2M1, RPUSD3, FYCO1, AARS2,
IDH3B, ITGA6, MAP4, IQSEC1, TTLL12, SUPT5H, PSMC2, MCU, APOBEC3C, RPS14, ANXA2, GSTK1, ACOT9, PSMC3, RPL18, FBXW8, HSDL2, TTC27, SNRNP70, PTPN14, NIPSNAP1, ITGA5, SSB, KEAP1, ILK,
RAB10, SMAP2, CTPS1, MRPL37, NME1, ATP5PB, MYO1B, MDH2, TRA2A, IRAK1, SCP2, MAP1LC3B, ADD1, CLTC, RALB, RPL21, SMARCC2, GCDH, PICALM, EIF3B, HLA-H, IRS4, ARF4, MYH9, YES1,
MRPL50, GTPBP4, ARHGEF1, STON2, ASS1, ETFA, COPA, VDAC3, PSMA2, PDCD10, SSBP1, TEFM, TFRC, PARS2, RASSF1, MYC, PRDX6, APOBEC3B, BCR, RFC2, RPS17, TIA1, PUF60, RPL15, PLEK2,
TFAM, CPAP, PRMT1, CLTCL1, DNAJB1, PDIA6, OGFOD1, SARS2, TPD52, TTC9C, RPLP1, EIF5, LSM12, OLA1, GAPDH, POLR2C, CCT5, CLTB, CAP1, FLOT1, FLNA, AHSA1, MRPL28, EIF5A2, IGF2BP1,
PURA, MYH10, FBXW7, RPL38, POLR1C, PRDX3, TBC1D4, MRPL47, FAM91A1, PLK1, DUSP23, CNOT1, COXFA4, ATP6V1B2, S100A9, ATP5F1A, RANBP1, NAA15, MRPS9, KIDINS220, EIF4ENIF1, CFL1, VSNL1, LTV1, PSMC6,
CDK1, MRPS10, HNRNPC, CARM1, KRT9, TUBB1, RPL14, DLD, GART, IQGAP3, RPS20, SHMT2, ELAVL1, KCNH2, TUBB, FEN1, SF3A1, CPNE1, RPS15, SRSF7, MRPL49, OAT, U2SURP, MYBBP1A, ACTR3,
CUL3, REPS1, LGALS1, AP3S1, MYO1E, TRUB2, RPL3, SRP14, NUP88, YWHAE, NOA1, HNRNPUL2, MTIF2, ZW10, MAP1A, CLINT1, TFG, NFKB1, RCC1L, CNN2, DSG1, UBE2N, VPS28, MYH14, TUBG1,
COMT, RBM14, KRT76, USP39, DDX3X, GTF2I, TGM2, RSU1, HSPB1, SAMHD1, HEXB, YTHDF2, MTG1, DTYMK, MRPS15, B3GAT3, MAP1S, MTHFD1L, JUP, KRT77, EPS15, HSPA4, XPO5, SNRPE, RPS8,
ERLIN2, UQCRFS1, PKN2, UQCRB, ECT2, PTCD1, EXOSC10, RBM12B, HADHA, NAP1L1, NIPSNAP2, RCBTB1, CD9, KPNB1, ME2, KRT27, RAP1B, MCCC2, ATP5F1B, SRRM2, SEC61A1, IGF2R, RAB11A, SAFB, MCAT,
SF3B3, STRBP, RBMXL2, RFC3, U2AF1, TPR, IPO7, SEC23A, HNRNPAB, MYCBP2, COPB2, FDFT1, ATP5F1C, LASP1, ECH1, SHMT1, PIGS, RPL13A, STK4, HNRNPUL1, STXBP5, ENO2, TFB1M, SHOC2, AGK,
FNTA, MRPL24, G6PD, DOK1, TTC39B, HACD3, MTPAP, SRRT, HSPA6, RTCB, RABL6, DNAJA2, ATP5PD, MAP7D1, METTL17, HLA-A, SEC61B, KRT78, HSD17B10, SLC25A13, ATAD3A, IPO9, KPNA4, BMP2K, ETHE1,
PDZD8, RARS2, PSMD11, DOCK7, PDAP1, XRCC5, AHCY, GNPAT, ESYT1, CLNS1A, ADD3, SND1, IGF2BP3, VIM, FARS2, SIPA1, HLA-B, PGAM5, ARHGEF2, NUDT4, SNRNP200, MSH3, COPE, C18orf32, IMMT,
TUBB4B, COPG2, PAICS, RPL18A, CCT4, RPL29, ALYREF, VPS26A, DDX47, DDX17, DDX6, AGO1, BUB3, MAPKAP1, PYCR2, IQGAP1, MRPL15, GSTO1, MYL4, COQ8A, MYO18A, SNRPG, RBFA, NDUFS3, TNRC6B,
PCMT1, LLGL2, HUWE1, ALDOA, MRPL17, HNRNPA3, RPA2, MRPL39, AGO3, PPP1CC, RPS25, DAP3, TRAP1, POTEE, NARS1, LMNA, CTNNB1, MRPL43, SPTAN1, CELF2, DYNC1I2, HSPA7, MRPS30, TMOD2, GRSF1,
YWHAQ, DBT, SLC25A3, H2BC12L, CHD4, SKP1, TRRAP, ACSL5, NDUFV1, SLC25A18, RPL6, RBMX, WDR77, MRPL44, PMPCB, SSRP1, PITPNB, NHP2, HNRNPA2B1, SRSF10, MMP2, TUFM, OXA1L, PDXK, ABCB7,
HMGA1, XPO1, CCT7, H1-2, C1QBP, HADHB, PRPF8, MAPK1, RAB6A, SPTLC1, COPB1, GRPEL1, CSNK2A1, MMS19, PPP2R1A, ATP5MF, CSNK2B, GFAP, MSH2, ACTN4, ARL2, NEK1, AARS1, LGALS4, ACOT8,
RBM15, VASP, RPS24, KRT71, DYNC1LI1, CCT6A, CYTH2, SYNCRIP, CCN1, SNX5, AKR1C1, FUS, RPN1, PRPF19, RPL11, LRRC47, AGPS, MCM3, SEC22B, IPO4, ATAD3B, HSD17B4, ARPC4, CSE1L, YLPM1,
KRT14, RPLP2, AGO2, FANCD2, PSMC4, PSMD2, MRPS23, CCT3, UBR7, RASSF5, POLRMT, TMEM160, GTF3C2, PHLDB1, CPT1A, GSTP1, ACBD5, LDHB, DDX1, RBM22, KIF5B, MIF, GGH, USP15, MRPL55,
PSMA1, LDHA, SMC2, WDR48, DDX41, EHD4, MRPL9, ZNF121, ARF5, RUVBL2, HNRNPDL, BZW2, NDUFV2, HSPG2, NDUFS2, PFKL, ITGB4, PSMB2, KYAT3, PPA1, RPLP0, DARS1, MRM1, POLE, RNPS1,
RPS9, POLR2B, ERCC3, YAE1, HDAC2, FAU, RPL23A, EEF2, DDX18, DDX5, GALE, FLOT2, TUBA3C, GLO1, COPG1, BEND5, CBX3, NOP56, TUBB6, NDUFS1, HSPA4L, YBX1, NUP214, HNRNPH2, MRPS6,
TMPO, MYL12B

Set: ALDH1B1
aldehyde dehydrogenase 1 family, member B1. This protein belongs to the aldehyde dehydrogenases family of proteins. Aldehyde dehydrogenase is the second enzyme of the major oxidative pathway of alcohol metabolism. This gene does not contain introns in the coding sequence. The variation of this locus may affect the development of alcohol-related problems. [provided by RefSeq, Jul 2008] (NCBI Entrez Gene Database, 219)
Link: http://www.ncbi.nlm.nih.gov/gene/219
